# Human rhinovirus B42 1B

Organism: Homo sapiens
Source: Enrichr library Virus-Host PPI P-HIPSTer 2020
Set type: human proteins that interact, or are predicted to interact, with a virus or viral protein
Resource: http://phipster.org/

Genes (37):
APP, BRCA1, C4BPA, CD101, CD46, CD55, CD8A, CFHR4, CSMD1, CSMD2, CSMD3, CSNK2A1, ELAVL1, FN1, GRB2, ICAM1, IGSF3, LAMA2, NPM1, RB1, RBL1, RBL2, SELE, SELP, SFN,
SRC, STAT1, STAT3, SVEP1, TIMD4, VCAM1, YWHAB, YWHAE, YWHAG, YWHAH, YWHAQ, YWHAZ
